Organism: Homo sapiens
Source: Probes & Drugs

Targets (8):
- ADRA1A (adrenoceptor alpha 1A): biochemical pActivity 5.41
- CHRM1 (cholinergic receptor muscarinic 1): biochemical pActivity 4.69
- CHRM2 (cholinergic receptor muscarinic 2): biochemical pActivity 4.77
- DRD1 (dopamine receptor D1): biochemical pActivity 5.42
- DRD3 (dopamine receptor D3): biochemical pActivity 4.82
- HRH3 (histamine receptor H3): biochemical pActivity 4.8
- OPRM1 (opioid receptor mu 1): biochemical pActivity 4.56
- SLC6A2 (solute carrier family 6 member 2): biochemical pActivity 4.66

Compound: PERISOXAL
